Organism: Gallus gallus
Source: Gene Ontology annotations
Aspect: biological process
Evidence codes: IEA electronic annotation

Genes annotated directly (3):
- PRKRIP1 (PRKR interacting protein 1 (IL11 inducible)): involved in, IEA
- AGT (angiotensinogen): involved in, IEA
- LGMN (legumain): involved in, IEA

Further genes annotated to more specific terms (37):
A0A1D5PL70, A0A8V0ZHG0, ABCG2, AMN, AQP1, AQP2, ATP6V0A4, CD34, CHRNA3, CHRNB4, CLDN16, CLDN19, CLDN9, EDNRB, GSN, HAS2, HNF1A, INPP5K, ITGA3, JCHAIN, KCNMA1, KCNQ1, KIRREL1, KLHL3, LOC112530906,
MYO1E, PTH, SLC12A3, SLC5A1, SLC6A18, SLC9A3R1, STK39, SULF1, SULF2, TBC1D8B, WFS1, WNK4

GO term: renal system process
An organ system process carried out by any of the organs or tissues of the renal system. The renal system maintains fluid balance, and contributes to electrolyte balance, acid/base balance, and disposal of nitrogenous waste products. In humans, the renal system comprises a pair of kidneys, a pair of ureters, urinary bladder, urethra, sphincter muscle and associated blood vessels; in other species, the renal system may comprise related structures (e.g., nephrocytes and malpighian tubules in Drosophila).
Identifier: GO:0003014
Synonyms: excretory system process
Parent terms: is a system process
Child terms with annotated genes: renal system process involved in regulation of systemic arterial blood pressure (1); renal water homeostasis (4); renal sodium ion transport (6); renal water transport (2); regulation of urine volume (3); micturition (3); renal absorption (18); renal filtration (9); renal tubular secretion (3)
